# GO0004305 ethanolamine kinase activity

Organism: Homo sapiens
Source: miEAA, miRWalk GO mature

microRNAs (6):
- hsa-miR-1-3p
- hsa-miR-132-3p
- hsa-miR-142-3p
- hsa-miR-15b-5p
- hsa-miR-21-5p
- hsa-miR-378a-5p
